retrograde transport, vesicle recycling within Golgi
Bos taurus, Gene Ontology annotations

The retrograde movement of substances within the Golgi, mediated by COP I vesicles. Cis-Golgi vesicles are constantly moving forward through the Golgi stack by cisternal progression, eventually becoming trans-Golgi vesicles. They then selectively transport membrane and luminal proteins from the trans- to the medial-Golgi while leaving others behind in the trans-Golgi cisternae; similarly, they selectively move proteins from the medial- to the cis-Golgi.

Identifier: GO:0000301
Synonyms: retrograde (vesicle recycling within Golgi) transport
Parent terms: is a intra-Golgi vesicle-mediated transport
Aspect: biological process
Evidence codes: IBA biological aspect of ancestor; IEA electronic annotation; ISS sequence or structural similarity

Genes annotated directly (6):
- COG1 (component of oligomeric golgi complex 1): involved in, IEA
- COG3 (component of oligomeric golgi complex 3): involved in, IBA; IEA
- COG4 (component of oligomeric golgi complex 4): involved in, IBA
- COG5 (component of oligomeric golgi complex 5): involved in, IEA
- COG6 (component of oligomeric golgi complex 6): involved in, IBA; IEA; ISS
- COG8 (component of oligomeric golgi complex 8): involved in, IBA; IEA
